Transcription factor: ZNF507 (zinc finger protein 507)
Organism: Homo sapiens
Source: TFLink, small- and large-scale evidence

Targets (570):
AARS1, ABCB6, ACAD9, ACIN1, ACOX1, ACTMAP, ADAR, ADAT3, ADCK1, ADNP, ADNP2, AFF4, AGTRAP, AHCYL2, AIDA, AKAP11, AKT1S1, AKT2, ALDH1A2, ALDH6A1, ALG1, ALG10B, AMDHD2, ANAPC5, ANKRD10,
ANKRD12, ANKRD13A, ANKRD40CL, AP5Z1, APEX1, ARFGEF2, ARHGAP12, ARL2, ARL8B, ARLN, ARRDC1, ARSK, ASPSCR1, ASXL2, ATG14, ATG3, ATP6AP1, ATP6V0B, ATP6V0C, ATP6V0D1, ATP6V1A, ATP6V1C1, ATP6V1D, ATP6V1E1, ATP6V1G1,
ATP6V1H, ATP7A, ATXN1L, ATXN7L1, AVL9, BAX, BCL2L13, BCL6, BCL7C, BHLHE40, BLOC1S1, BLOC1S3, BPHL, BPTF, BROX, C12orf43, C19orf47, C1QTNF6, C6orf52, C7orf25, CALR, CAMK2D, CAPZA2, CASP9, CCAR1,
CCDC167, CCNG2, CCNT1, CD164, CD70, CDIPT, CDK16, CDK20, CDK4, CDK7, CDKL3, CENPP, CEP162, CHCT1, CHIC1, CHM, CHMP4A, CLCN5, CLCN6, CLCN7, CLN3, CNPPD1, COA7, COL9A2, COMMD3,
COMMD3-BMI1, COMMD4, COMMD8, COMMD9, COQ4, COX5A, COX7A2L, CRACDL, CRB3, CREBRF, CTNS, CTSA, CTSD, CUL5, CUTA, DCAF13, DCPH1, DCTN4, DCTN5, DDB2, DDX19B, DDX3X, DENND6A, DEPDC1, DHDDS,
DHX35, DIAPH1, DIP2B, DLG2, DNAAF19, DNAJC13, DNAJC16, DNAJC8, DOHH, DOLK, DPH6, DRC3, DTNA, DTX3, DUS3L, DUSP1, DUSP3, DUSP7, DVL2, DYM, DYRK1A, EEF2, EFCAB10, EFCAB13, EFHB,
EFTUD2, EIF2S1, EIF4A1, EIF4A3, EIF4B, EMC2, EME1, EPG5, ERP29, ESF1, FADS2, FAHD1, FAM117A, FAM13A, FAM187A, FBXO31, FBXO38, FDX2, FEN1, FERRY3, FLCN, FNDC3A, FNIP1, FNIP2, FOXM1,
FUCA2, GABARAP, GALC, GALNS, GATB, GBA1, GDF15, GEM, GET3, GET4, GFI1B, GIGYF2, GIT2, GLA, GLMP, GNB2, GNPDA1, GNPTG, GNS, GPATCH3, GPNMB, GPRASP3, GRN, GTF2A1, GTF2H1,
GUF1, GUSB, HACL2, HAGH, HAPSTR1, HBP1, HCFC1R1, HDAC4, HECTD3, HEG1, HELQ, HERPUD1, HEXA, HIF1A, HMGCL, HMGCS2, HMOX1, HNRNPD, HNRNPH2, HOXB7, HOXC13, HOXC5, HPS1, HPS3, HPS5,
HSD11B1L, HSPBAP1, ICA1L, IFI30, IFRD1, IGF2R, IGHD3-3, IGLV1-47, IKBKG, IL5, ILF3, IMP4, INTU, IQSEC1, ISG20, ISLR2, IST1, ITGA7, KAT14, KAT5, KAT7, KCNG3, KDM3A, KDM4C, KIDINS220,
KIF16B, KLHL12, KLHL24, KLHL28, LACTB2, LAMP1, LAMTOR1, LAMTOR3, LAPTM4A, LATS2, LEMD3, LGALS8, LIMA1, LIN52, LMTK2, LNPK, LRPPRC, LRRC37A3, LSM5, LTAP1, MAF, MAFG, MAP1LC3B, MAP3K12, MAPK3,
MARCHF8, MARF1, MAX, MBD6, MCM2, MCMBP, MCOLN1, MED28, METAP1D, MFF, MFSD1, MFSD11, MICOS13, MIGA2, MIMS1, MITD1, MORC2, MOV10, MPV17, MRPL27, MRPL30, MRPL41, MRPS18C, MRPS2, MTHFR,
MVP, NAA40, NAA50, NAGPA, NAPA, NDUFAF5, NEU1, NEURL2, NFATC3, NOL8, NOS3, NPTN, NPY1R, NR6A1, NRBF2, NSMCE2, NTHL1, NTMT1, NUDC, NUDCD3, NUP188, OPLAH, OR10H3, OR10H4, ORC6,
OSBPL2, OSGEP, OTUD3, PABPN1, PAGE5, PAK1IP1, PALB2, PARL, PBXIP1, PCM1, PDCD6IP, PDE12, PDGFB, PEPD, PES1, PET117, PFKFB2, PHTF2, PICALM, PIERCE1, PIK3C2A, PIP4K2C, PIP4P1, PKD1L2, PLA2G4C,
PLA2G6, PLD3, PMEL, PNPLA7, POLD1, POLDIP2, PPIL4, PPM1H, PPP1R26, PPP4R1, PPT1, PRDX6, PRRC2C, PTBP1, PTEN, PWWP2A, QTRT1, RAB21, RAB3GAP2, RAB5A, RAB5B, RAB7A, RAD50, RAD51AP1, RAD9A,
RBBP4, RBM15, RBM19, RBM28, RC3H2, RCAN1, RCBTB1, RELB, RETREG2, RHCG, RHNO1, RIMOC1, RIOK3, RIT1, RMND1, RNASEK, RNASEK-C17orf49, RNF181, RNF185, RNF220, RNF43, RNFT2, RNMT, RPL36, RPP30,
RPUSD4, RRAGB, RRAGC, RUFY1, S100PBP, SAE1, SASH1, SBNO1, SBNO2, SCAMP3, SCAMP4, SCLY, SDHC, SEC23IP, SEL1L3, SEMA4C, SEPHS2, SERF2, SGO1, SH3BP2, SHPK, SIRAL1, SIRT1, SIRT5, SIRT6,
SKAP2, SKIC3, SLC25A12, SLC25A26, SLC25A32, SLC25A36, SLC25A38, SLC25A46, SLC33A1, SLC35A5, SLC35B2, SLC36A1, SLC38A2, SLC38A7, SLC3A2, SLC49A4, SLC61A1, SLC68A1, SLMAP, SMCR8, SMNDC1, SNIP1, SNRPA, SOCS2, SOCS5,
SPG21, SPNS1, SPOCD1, SPPL3, SPRING, SQSTM1, SREK1, SRPK2, SRSF2, SRSF3, SSR3, STEEP1, STK25, STK3, STT3A, STX4, STX6, SUB1, SUMF1, SUPT16H, SUPV3L1, SYNE1, SYNE2, SYT12, TADA1,
TAF6L, TAMM41, TBC1D17, TBCEL, TCEAL4, TCN1, TCN2, TDG, TEX10, THAP8, THRAP3, TMEM116, TMEM126A, TMEM126B, TMEM131, TMEM185B, TMEM232, TMEM258, TNFAIP3, TNPO2, TNRC6B, TOGARAM1, TOM1, TOM1L2, TOP3A,
TPP1, TPRA1, TRAPPC2L, TRAPPC6A, TRAPPC8, TRMT1, TRMT10B, TSC1, TSC2, TSLIG1, TSR2, TSR3, TULP3, TZMP1, UBALD2, UBAP2, UBAP2L, UBE2B, UBE2Q1, UBE4B, UBXN1, UBXN6, UGGT1, UQCC6, UQCRC2,
UROD, USP28, USP31, USP32, USP44, USPL1, UTP20, UVRAG, VAC14, VAPB, VAV3, VEPH1, VMA12, VMA22, VPS11, VPS18, VPS26A, VPS33A, VPS35, VPS35L, VPS41, VPS50, VPS8, WASHC2A, WASHC2C,
WASHC5, WBP2, WDR19, WDR6, WDR62, WDR81, WWP2, XKR3, XKR9, YOD1, ZDHHC1, ZFP62, ZFYVE1, ZFYVE26, ZNF292, ZNF322, ZNF507, ZNF778, ZNF780A, ZZZ3
